# head tremor

Organism: Homo sapiens
Source: Harmonizome dataset HPO Gene-Disease Associations
Set type: phenotype
Association: gene-phenotype associations by mapping disease genes to disease phenotypes
Measurement: association by data aggregation

An unintentional, oscillating to-and-fro muscle movement affecting head movement. (Human Phenotype Ontology, HP_0002346)

Genes (10):
- SETX (senataxin)
- PPP2R2B (protein phosphatase 2 regulatory subunit Bbeta)
- SCP2 (sterol carrier protein 2)
- UCHL1 (ubiquitin C-terminal hydrolase L1)
- GBA2 (glucosylceramidase beta 2)
- PLP1 (proteolipid protein 1)
- GJC2 (gap junction protein gamma 2)
- FGF14 (fibroblast growth factor 14)
- KIF1C (kinesin family member 1C)
- ANO3 (anoctamin 3)

Link: http://compbio.charite.de/hpoweb/showterm?id=HP:0002346
